Compound: cefadroxil
Species: Homo sapiens
Database: Probes & Drugs

Targets (16):
- DACA: inhibitor; drug target
- DACB: inhibitor; drug target
- DACC: inhibitor; drug target
- ESR1 (estrogen receptor 1): biochemical pActivity 4.68
- FTSI: inhibitor; drug target
- GRIN1 (glutamate ionotropic receptor NMDA type subunit 1): biochemical pActivity 4.64
- MRCA: inhibitor; drug target
- MRCB: inhibitor; drug target
- MRDA: inhibitor; drug target
- PBP1B: inhibitor
- PBP3: inhibitor
- PBPA: inhibitor
- PENA: inhibitor
- SLC15A2 (solute carrier family 15 member 2): cellular pActivity 5.54
- SLC22A6 (solute carrier family 22 member 6): cellular pActivity 5.21
- SLC22A8 (solute carrier family 22 member 8): biochemical pActivity 5.06; cellular pActivity 5.06
